# PD082813

Organism: Homo sapiens
Source: Probes & Drugs

Targets (4):
- CASP1 (caspase 1): biochemical pActivity 5.19
- CASP3 (caspase 3): biochemical pActivity 7.28
- CASP7 (caspase 7): biochemical pActivity 5.77
- CASP8 (caspase 8): biochemical pActivity 5.03
